# RNA polymerase core enzyme binding

Organism: Aspergillus nidulans FGSC A4
Source: Gene Ontology annotations
Aspect: molecular function
Evidence codes: IEA electronic annotation

Binding to an RNA polymerase core enzyme, containing a specific subunit composition defined as the core enzyme.

Genes annotated directly (1):
- ANIA_05980 (Rtr1/RPAP2 family protein phosphatase): enables, IEA

Further genes annotated to more specific terms (13):
ANIA_05894 ANIA_01369 ANIA_05498 ANIA_02049 ANIA_07681 ANIA_11131 ANIA_05124 ANIA_04928 ANIA_04570 ANIA_05910 ANIA_11128 ANIA_04861 spt4

Identifier: GO:0043175
Parent terms: is a RNA polymerase binding
Child terms with annotated genes: RNA polymerase II complex binding (12); RNA polymerase III core binding (1)
